Gene group: MicroRNA MIR193 family (MIR193)
Species: Homo sapiens
Database: HGNC gene groups
Description: References: PMID:21447044.
Identifier: HGNC group 1761
Parent terms: subgroup of MicroRNAs (MIR)

Members (2):
- MIR193B (microRNA 193b)
- MIR193A (microRNA 193a)
